Phenotype: Transient unilateral blurring of vision
Species: Homo sapiens
Database: Human Phenotype Ontology gene annotations
Description: Transient blurring of vision associated with the aura phase of migraine.
Identifier: HP:0001125
Synonyms: Hemianoptic blurring of vision; Transient unilateral blurred vision
Parent terms: is a Blurred vision

Genes with this phenotype in their diseases (2):
- ATP1A2 (ATPase Na+/K+ transporting subunit alpha 2): migraine, familial hemiplegic, 2 (OMIM:602481)
- CACNA1A (calcium voltage-gated channel subunit alpha1 A): migraine, familial hemiplegic, 1 (OMIM:141500)
